PIP2(18:1(11Z)/18:1(9Z))
Homo sapiens, Harmonizome dataset HMDB Metabolites of Enzymes

Link: http://www.hmdb.ca/metabolites/HMDB10076
Set type: metabolite
Association: protein-metabolite associations by manual literature curation
Measurement: association by literature curation

Genes (80):
- PLSCR5 (phospholipid scramblase family member 5)
- PIGN (phosphatidylinositol glycan anchor biosynthesis class N)
- PIGG (phosphatidylinositol glycan anchor biosynthesis class G (EMM blood group))
- CAVIN2 (caveolae associated protein 2)
- TPTE2 (transmembrane phosphoinositide 3-phosphatase and tensin homolog 2)
- PIGL (phosphatidylinositol glycan anchor biosynthesis class L)
- PITPNB (phosphatidylinositol transfer protein beta)
- PLSCR4 (phospholipid scramblase 4)
- PLA1A (phospholipase A1 member A)
- PITPNM1 (phosphatidylinositol transfer protein membrane associated 1)
- PIGB (phosphatidylinositol glycan anchor biosynthesis class B)
- ASAP1 (ArfGAP with SH3 domain, ankyrin repeat and PH domain 1)
- ATP8B1 (ATPase phospholipid transporting 8B1)
- PIGV (phosphatidylinositol glycan anchor biosynthesis class V)
- ACAP1 (ArfGAP with coiled-coil, ankyrin repeat and PH domains 1)
- PIP4P1 (phosphatidylinositol-4,5-bisphosphate 4-phosphatase 1)
- ATP11A (ATPase phospholipid transporting 11A)
- PIGH (phosphatidylinositol glycan anchor biosynthesis class H)
- PISD (phosphatidylserine decarboxylase)
- PTDSS2 (phosphatidylserine synthase 2)
- ATP8A2 (ATPase phospholipid transporting 8A2)
- PTEN (phosphatase and tensin homolog)
- PLCD1 (phospholipase C delta 1)
- PIGX (phosphatidylinositol glycan anchor biosynthesis class X)
- PLCH2 (phospholipase C eta 2)
- PITPNC1 (phosphatidylinositol transfer protein cytoplasmic 1)
- PIGW (phosphatidylinositol glycan anchor biosynthesis class W)
- PREX1 (phosphatidylinositol-3,4,5-trisphosphate dependent Rac exchange factor 1)
- ATP8B4 (ATPase phospholipid transporting 8B4 (putative))
- PIP4P2 (phosphatidylinositol-4,5-bisphosphate 4-phosphatase 2)
- PITPNM2 (phosphatidylinositol transfer protein membrane associated 2)
- PIGT (phosphatidylinositol glycan anchor biosynthesis class T)
- PIK3CA (phosphatidylinositol-4,5-bisphosphate 3-kinase catalytic subunit alpha)
- INPPL1 (inositol polyphosphate phosphatase like 1)
- PLTP (phospholipid transfer protein)
- PLCD3 (phospholipase C delta 3)
- PLSCR3 (phospholipid scramblase 3)
- PIGA (phosphatidylinositol glycan anchor biosynthesis class A)
- PITPNM3 (PITPNM family member 3)
- PIK3CG (phosphatidylinositol-4,5-bisphosphate 3-kinase catalytic subunit gamma)
- PLSCR1 (phospholipid scramblase 1)
- PIGQ (phosphatidylinositol glycan anchor biosynthesis class Q)
- PLCG2 (phospholipase C gamma 2)
- PLCE1 (phospholipase C epsilon 1)
- ATP10A (ATPase phospholipid transporting 10A (putative))
- PITPNA (phosphatidylinositol transfer protein alpha)
- PIGM (phosphatidylinositol glycan anchor biosynthesis class M)
- ATP8B2 (ATPase phospholipid transporting 8B2)
- ATP8A1 (ATPase phospholipid transporting 8A1)
- PLCG1 (phospholipase C gamma 1)
- PLCD4 (phospholipase C delta 4)
- PIK3C3 (phosphatidylinositol 3-kinase catalytic subunit type 3)
- PIK3CD (phosphatidylinositol-4,5-bisphosphate 3-kinase catalytic subunit delta)
- ATP11B (ATPase phospholipid transporting 11B (putative))
- PLEKHA8 (pleckstrin homology domain containing A8)
- ATP9A (ATPase phospholipid transporting 9A)
- ATP10B (ATPase phospholipid transporting 10B (putative))
- ATP11C (ATPase phospholipid transporting 11C (ATP11C blood group))
- PIGS (phosphatidylinositol glycan anchor biosynthesis class S)
- PLCH1 (phospholipase C eta 1)
- PIGO (phosphatidylinositol glycan anchor biosynthesis class O)
- PLCB3 (phospholipase C beta 3)
- PLCXD2 (phosphatidylinositol specific phospholipase C X domain containing 2)
- PIGY (phosphatidylinositol glycan anchor biosynthesis class Y)
- PLCZ1 (phospholipase C zeta 1)
- PIGU (phosphatidylinositol glycan anchor biosynthesis class U)
- PLCB2 (phospholipase C beta 2)
- PLCXD3 (phosphatidylinositol specific phospholipase C X domain containing 3)
- ATP10D (ATPase phospholipid transporting 10D (putative))
- PTDSS1 (phosphatidylserine synthase 1)
- PLCB1 (phospholipase C beta 1)
- PIGZ (phosphatidylinositol glycan anchor biosynthesis class Z (Gwada blood group))
- PLSCR2 (phospholipid scramblase 2)
- PIGC (phosphatidylinositol glycan anchor biosynthesis class C)
- PIK3CB (phosphatidylinositol-4,5-bisphosphate 3-kinase catalytic subunit beta)
- PIGF (phosphatidylinositol glycan anchor biosynthesis class F)
- PLCXD1 (phosphatidylinositol specific phospholipase C X domain containing 1)
- PLCB4 (phospholipase C beta 4)
- INPP5D (inositol polyphosphate-5-phosphatase D)
- ATP8B3 (ATPase phospholipid transporting 8B3)
